abnormal gravitaxis
Drosophila melanogaster, FlyBase phenotype annotations (phenotypic class, or the anatomical structure affected)

Phenotype that is a change in the strong tendency, seen in wild-type Drosophila melanogaster, to climb - a behavior otherwise known as negative gravitaxis (GO:0048060 ; movement away from the source of gravity).

Identifier: FBcv:0000388
Synonyms: gravitaxis defective
Parent terms: is a phenotype
Aspect: phenotypic class

Genes whose perturbation gives this phenotype (37):
- CG34353 (uncharacterized protein): CG34353<G6> PMID:16594976
- nmo (nemo): nmo<P1> PMID:12042820
- drk (downstream of receptor kinase): drk<ΔP24> (somatic clone) PMID:30610177
- Atat (alpha-tubulin acetylase): Atat<KO> (adult stage) PMID:30355484
- zf30C (zinc finger protein 30C): c282<c282> PMID:16594976
- CG10543 (uncharacterized protein): CG10543<181Y> PMID:16594976
- CG32100 (uncharacterized protein): CG32100<c609> PMID:16594976
- c65: c65<c65> PMID:16594976
- 144Y: 144Y<144Y> PMID:16594976
- dlg1 (discs large 1): dlg1<248Y> PMID:16594976
- ct (cut): ct<6> PMID:1358056
- Nup205 (Nucleoporin 205kD): Nup205<179Y> PMID:16594976
- DZIP1 (DZIP1): DZIP1<1> (adult stage) PMID:31821146
- 161Y: 161Y<161Y> PMID:16594976
- shep (alan shepard): shep<c522> PMID:16594976
- ss (spineless): ss<Kemphues> PMID:1358056; ss<aD> PMID:1358056; ss<aBR30-71> PMID:1358056; 1 more
- esg (escargot): esg<c287a> PMID:16594976
- Cdk5alpha (Cdk5 activator-like protein): Cdk5α<+t5.5> (adult stage, progressive) PMID:29469033
- w (white): w<93Y> PMID:16594976
- yuri (yuri gagarin): yuri<c263> PMID:16594976
- c189: c189<c189> PMID:16594976
- cry (cryptochrome): cry<b> PMID:12042820
- l(3)L1231 (lethal (3) L1231): l(3)L1231<G8> PMID:16594976
- 82Y: 82Y<82Y> PMID:16594976
- Diap1 (Death-associated inhibitor of apoptosis 1): Diap1<th-1> PMID:1358056
- Fam92 (Fam92): Fam92<1> (adult stage, recessive) PMID:31821146
- CG6330 (uncharacterized protein): CG6330<187Y> PMID:16594976
- alphaTub84B (alpha-Tubulin at 84B): αTub84B<K40A> (adult stage) PMID:30355484
- CG3857 (uncharacterized protein): CG3857<227Y> PMID:16594976
- br (broad): br<22Y> PMID:16594976
- lov (jim lovell): lov<91Y> PMID:16594976
- Cka (Connector of kinase to AP-1): Cka<c305a> PMID:16594976
- c105: c105<c105> PMID:16594976
- olf413 (olf413): olf413<MI02014-TG4.0> PMID:38073169
- Hipk (Homeodomain interacting protein kinase): Hipk<202Y> PMID:16594976
- Pen (Pendulin): Pen<k14401a> PMID:12042820
- Sas-6 (Spindle assembly abnormal 6): Sas-6<c02901> (adult stage) PMID:29500190
